Organism: Homo sapiens
Source: KEA3, STRING.bind library
Content: physical partners from STRING

Interacting proteins (27):
- AIFM1 (apoptosis inducing factor mitochondria associated 1)
- TRIB1 (tribbles pseudokinase 1)
- TRIB2 (tribbles pseudokinase 2)
- PRKAA2 (protein kinase AMP-activated catalytic subunit alpha 2)
- TSSK2 (testis specific serine kinase 2)
- PIM2 (Pim-2 proto-oncogene, serine/threonine kinase)
- TSSK6 (testis specific serine kinase 6)
- CAB39 (calcium binding protein 39)
- PIM3 (Pim-3 proto-oncogene, serine/threonine kinase)
- PIM1 (Pim-1 proto-oncogene, serine/threonine kinase)
- TSSK1B (testis specific serine kinase 1B)
- PAK1 (p21 (RAC1) activated kinase 1)
- SLC12A6 (solute carrier family 12 member 6)
- PRKAA1 (protein kinase AMP-activated catalytic subunit alpha 1)
- SLC12A1 (solute carrier family 12 member 1)
- MELK (maternal embryonic leucine zipper kinase)
- TSSK3 (testis specific serine kinase 3)
- HUNK (hormonally up-regulated Neu-associated kinase)
- STK11 (serine/threonine kinase 11)
- TSSK4 (testis specific serine kinase 4)
- CAB39L (calcium binding protein 39 like)
- MAD2L1 (mitotic arrest deficient 2 like 1)
- PASK (PAS domain containing serine/threonine kinase)
- STK40 (serine/threonine kinase 40)
- RELL1 (RELT like 1)
- TRIB3 (tribbles pseudokinase 3)
- NIM1K (NIM1 serine/threonine protein kinase)

Kinase: OXSR1 (oxidative stress responsive kinase 1)
